Gene list: PMC2258187-gb-2007-8-11-r247-S1.xls-Terao 2006-HUMAN ORTHOLOG OF RAT CORTEX RS UP GENE
Species: Homo sapiens
Database: Enrichr library Rummagene signatures
Study: PMC2258187
Set type: gene sets mined from supplementary tables of open-access papers
Resource: https://rummagene.com/

Labelled up (23):
ARRB2, CX3CL1, EGR1, FGFR4, GNRHR, GRIA3, HTR7, IFFO1, IRF1, KCNJ8, KCNMB1, KCNS1, NOS2, NPTX2, PIK3R1, PNCK, RNF112, SKA1, SMARCB1, STAT3, STX5, VGF, WDR74
